R6stR
Caenorhabditis elegans, WormBase anatomy annotations

Post-embryonic cell of pedigree V6R.pppppapp, male sensory rays, structural cell.

Identifier: WBbt:0004008
Synonyms: V6R.pppppapp
Parent terms: is a post-embryonic cell; is a ray structural cell; part of ray 6 right

Genes expressed here (11):
- eff-1 (Protein kinase domain-containing protein): uncertain, WBPaper00005122
- mab-21 (Protein male abnormal 21): WBPaper00004801
- hsp-43 (SHSP domain-containing protein): uncertain, WBPaper00004387
- ram-5 (ZP domain-containing protein): WBPaper00004197
- plx-2 (Plexin-2): WBPaper00006490
- smp-1 (Sema domain-containing protein;Semaphorin-1A): uncertain, WBPaper00005258
- mab-7 (Protein male abnormal 7): WBPaper00031131
- sin-3 (Paired amphipathic helix protein sin-3): WBPaper00029394
- unc-130 (Forkhead box protein unc-130): WBPaper00004380
- chn-1 (E3 ubiquitin-protein ligase CHIP): uncertain, WBPaper00006537
- rcan-1 (Calcipressin-like protein): uncertain, WBPaper00005829

Genes expressed here: uncertain, WBPaper00013489 (13):
- AH6.3 (uncharacterized protein)
- aptf-4 (Transcription factor aptf-4)
- ceh-48 (One cut domain family member)
- ces-2 (Transcription factor ces-2)
- cwp-1 (uncharacterized protein)
- cwp-2 (uncharacterized protein)
- cwp-3 (Coexpressed With Polycystins)
- cwp-4 (Coexpressed With Polycystins)
- egl-46 (Transcription factor egl-46)
- hlh-10 (Helix-loop-helix protein 10)
- srw-140 (G-protein coupled receptors family 1 profile domain-containing protein)
- tbb-4 (Tubulin beta-4 chain)
- twk-9 (Potassium channel domain-containing protein;TWiK family of potassium channels protein 9)
